Organism: Homo sapiens
Source: Rat Genome Database disease ontology annotations
Evidence codes: IAGP association of genotype and phenotype

Genes annotated directly (5):
- CASQ1 (calsequestrin 1): IAGP from ClinVar PMID:25741868
- DPAGT1 (dolichyl-phosphate N-acetylglucosaminephosphotransferase 1): IAGP from ClinVar PMID:25741868
- GGPS1 (geranylgeranyl diphosphate synthase 1): IAGP from ClinVar PMID:25741868
- ORAI1 (ORAI calcium release-activated calcium modulator 1): IAGP from ClinVar PMID:25741868
- STIM1 (stromal interaction molecule 1): IAGP from ClinVar PMID:17576681; IAGP from ClinVar PMID:19420366; IAGP from ClinVar PMID:24033266; 3 more

Further genes annotated to more specific terms (3):
DNM2 MYF6 TTN

Disease: Tubular Aggregate Myopathies
Identifier: DOID:9002092
Synonyms: myopathy with tubular aggregates; TAM; tubular aggregate myopathy
Parent terms: is a myopathy
Child terms with annotated genes: tubular aggregate myopathy 1 (4); tubular aggregate myopathy 2 (1)
